# EGFR-AS1

Organism: Homo sapiens
Source: Enrichr library lncHUB lncRNA Co-Expression
Set type: genes whose expression correlates most with the named gene across public RNA-seq samples
Resource: https://amp.pharm.mssm.edu/lnchub/

Genes (100):
KSR1 FBXO17 CREB5 CNN3 EGLN3 ZNF462 SLC2A5 NEK6 KCNIP1 DPF3 PCDH17 MRPS17 ZNF286A ADAMTS9 SNTG1 ZNF532 VOPP1 CLIP2 ST7 TLR3 FBXO16 GAL3ST1 SEC61G TAS2R31 APLN
EPCIP EGFR FAT4 CDK18 ELOA3DP LANCL2 ASB18 MTRNR2L8 ADGRL2 OR8D2 TCF4 DENND2A ENPP3 DMRTA2 H2BC7 FAT3 NETO2 CCDC144NL KRABD3 SACS KLHL4 ODAD2 SUMF2 USP22 SMAD1
ANGPTL4 H2AC14 FOXJ3 FAT1 ANGPT2 TGFB2 PLIN2 ZNF713 DCHS2 NLGN1 DSEL H2BC13 TMCC1 DOCK4 OR10D3 OR8B4 CAMK2D ZFHX4 ZNF624 ELOA3P MEOX2 IGSF10 FLT1 TEX47 CCT6A
MMP16 SLC28A1 PSPH MTX3 SEMA5B ZNF395 H4C2 CHCHD2 IL17RD ELOA3BP WSCD1 NPHP3-ACAD11 CCDC88A NIPSNAP2 H2BC14 OR8B8 ABCA1 H4C1 ELOA2 ACAD11 TSHZ2 CCN4 MAPK1 COXFA4L2 POU3F2
